Set: fatty acid elongation, saturated fatty acid (GO:0019367)
Species: Danio rerio
Database: FishEnrichr library GO Biological Process GeneRIF Predicted zscore
Set type: genes predicted for the term from their co-expression with genes already linked to it

Genes (59):
lhx4, insm1a, guca1ab.1, rgs4, gcgrb, phox2bb, ip6k2a, mul2, six7, esr2b, elovl2, gja10b, ndrg1b, rln1, pcdh15a, dio2, esr1, ftr82, unc119a1, igf1, opn4.1, nme2a, opn1lw2, chrna6, myo6b,
pdlim5a, rhol, abrab, sema6d, hs3st3l, dharma, fscn2b, hif1ab, rbp3, kcng4b, opn1lw1, cdc14aa, crb1, keap1a, epas1b, adrb1, gnb1a, shox2, reep6, camk1gb, pde6c, gatd3l, clrn1, pdha1b, cldnb,
wnt9b, lrp2a, rho, prnpa, bbs7, grhl3, nrl, gnb5b, slc18a2
